GO term: high-affinity lysine transmembrane transporter activity
Species: Rattus norvegicus
Database: Gene Ontology annotations
Description: Enables the transfer of lysine from one side of a membrane to the other. In high-affinity transport the transporter is able to bind the solute even if it is only present at very low concentrations.
Identifier: GO:0005292
Synonyms: high affinity lysine transmembrane transporter activity
Parent terms: is a high-affinity basic amino acid transmembrane transporter activity; is a L-lysine transmembrane transporter activity
Aspect: molecular function
Evidence codes: IBA biological aspect of ancestor; ISO sequence orthology; ISS sequence or structural similarity

Genes annotated directly (2):
- Slc25a29 (solute carrier family 25 member 29): enables, ISS; IBA; ISO
- Slc7a2 (solute carrier family 7 member 2): enables, ISO
